# regulation of BMP signaling pathway (GO:0030510)

Organism: Caenorhabditis elegans
Source: WormEnrichr library GO Biological Process GeneRIF Predicted zscore
Set type: genes predicted for the term from their co-expression with genes already linked to it

Genes (200):
aat-5, abt-2, abts-3, ace-2, acs-17, acy-3, adah-1, aex-3, ampd-1, atgp-1, atln-2, avr-15, bam-2, bar-1, bug-1, C14A4.12, C26D10.6, C34F6.10, C44H9.5, camt-1, cca-1, ccch-1, cccp-1, cdh-1, ceh-18,
cest-26, cfi-1, ckr-2, clip-1, cpna-1, crim-1, cst-2, daf-5, deb-1, dep-1, dgk-1, dlk-1, dmsr-1, dnbp-1, drh-2, dyc-1, egl-10, egl-15, egl-19, egl-44, egl-8, exc-5, F21D12.3, F26F12.3, F28C1.3,
F32B5.6, F32B5.7, F46G10.2, F54D1.6, F55H12.3, fbxl-1, fln-2, frm-3, frm-7, gap-1, gbb-1, gei-1, gfrl-1, gid-2, gon-2, gpcp-1, hda-4, hif-1, hir-1, hlh-11, hlh-30, ifbp-1, ifo-1, inx-1, ist-1,
itx-1, jph-1, K02A6.3, K03A11.5, K05F1.6, kcc-2, kin-1, kin-2, kin-29, kin-36, klp-4, kpc-1, let-23, let-756, lev-10, lgc-50, lin-14, lin-18, lin-2, lin-59, lpr-2, M02E1.1, mca-2, mef-2, mgl-2,
mlk-1, mpz-1, mrp-1, myo-1, myo-2, myo-6, ncr-1, ncx-2, nep-11, nep-2, nep-21, nep-26, nhr-120, nhr-14, nhr-173, nhr-19, nhr-40, nhr-5, nhr-88, nhr-97, nhx-4, nlg-1, nrx-1, olrn-1, par-1,
pat-12, pde-4, pde-6, pdfr-1, pef-1, pes-7, pgp-10, pitp-1, plc-1, prk-1, pry-1, ptp-1, ptp-3, ras-1, rbc-1, rga-5, rig-6, rpm-1, rskn-2, saeg-1, sem-4, shn-1, slo-1, sma-9, snf-3,
soc-2, spv-1, srr-4, sup-37, T01D3.3, T01E8.1, T12A7.2, T13H5.1, T19D12.2, T23F2.2, tat-2, tax-6, tni-4, tom-1, tpa-1, tps-1, tub-2, twk-8, unc-10, unc-103, unc-13, unc-14, unc-16, unc-2, unc-36,
unc-43, unc-44, unc-49, unc-53, unc-68, unc-70, unc-73, unc-80, unc-82, unc-83, unc-9, unk-1, vhp-1, W06H8.6, wdfy-3, wdr-62, xbx-5, Y105C5A.15, Y15E3A.4, Y64G10A.7, Y70G10A.3, ZC190.4, ZC455.1, zfh-2, zoo-1
